DIACEREIN
Homo sapiens, Probes & Drugs

Targets (51):
- ABCC4 (ATP binding cassette subfamily C member 4 (PEL blood group)): cellular pActivity 5.19
- ADORA1 (adenosine A1 receptor): biochemical pActivity 4.62
- ADORA2A (adenosine A2a receptor): biochemical pActivity 4.62
- ADORA3 (adenosine A3 receptor): biochemical pActivity 4.77
- ADRA1A (adrenoceptor alpha 1A): cellular pActivity 4.78
- ADRA2A (adrenoceptor alpha 2A): cellular pActivity 4.92
- ALDH1A1 (aldehyde dehydrogenase 1 family member A1): biochemical pActivity 4.43
- ALOX5 (arachidonate 5-lipoxygenase): inhibitor
- AVPR1A (arginine vasopressin receptor 1A): biochemical pActivity 4.6
- BDKRB2 (bradykinin receptor B2): biochemical pActivity 4.55
- CASP3 (caspase 3): biochemical pActivity 5.1
- CHRM1 (cholinergic receptor muscarinic 1): biochemical pActivity 4.72
- CHRM2 (cholinergic receptor muscarinic 2): cellular pActivity 4.92
- CHRNA4 (cholinergic receptor nicotinic alpha 4 subunit): biochemical pActivity 4.57
- CYP1A2 (cytochrome P450 family 1 subfamily A member 2): inhibitor
- CYP2C9 (cytochrome P450 family 2 subfamily C member 9): inhibitor
- CYP2D6 (cytochrome P450 family 2 subfamily D member 6 (gene/pseudogene)): inhibitor
- CYP2E1 (cytochrome P450 family 2 subfamily E member 1): inhibitor
- CYP3A4 (cytochrome P450 family 3 subfamily A member 4): inhibitor
- CYP3A43 (cytochrome P450 family 3 subfamily A member 43): inhibitor
- CYP3A5 (cytochrome P450 family 3 subfamily A member 5): inhibitor
- CYP3A7 (cytochrome P450 family 3 subfamily A member 7): inhibitor
- FBXO3 (F-box protein 3): biochemical pActivity 4.65
- FTO (FTO alpha-ketoglutarate dependent dioxygenase): biochemical pActivity 5.82
- GLD-1: biochemical pActivity 5.14
- HPGD (15-hydroxyprostaglandin dehydrogenase): biochemical pActivity 4.4
- HSP90AA1 (heat shock protein 90 alpha family class A member 1): biochemical pActivity 5.04
- HSP90AB1 (heat shock protein 90 alpha family class B member 1): biochemical pActivity 5.04
- HTR1A (5-hydroxytryptamine receptor 1A): cellular pActivity 4.75
- HTR2A (5-hydroxytryptamine receptor 2A): cellular pActivity 4.75
- HTT (huntingtin): biochemical pActivity 4.45
- IL1B (interleukin 1 beta): inhibitor
- KDM4E (lysine demethylase 4E): biochemical pActivity 4.5
- KMT2A (lysine methyltransferase 2A): biochemical pActivity 4.55
- LMNA (lamin A/C): biochemical pActivity 4.95
- MAPK1 (mitogen-activated protein kinase 1): biochemical pActivity 4.45
- MAPT (microtubule associated protein tau): biochemical pActivity 5.18
- MEN1 (menin 1): biochemical pActivity 4.55
- NAAA (N-acylethanolamine acid amidase): biochemical pActivity 6.16; cellular pActivity 6.16
- NR1H2 (nuclear receptor subfamily 1 group H member 2): inhibitor
- NR1H3 (nuclear receptor subfamily 1 group H member 3): inhibitor
- PDE4D (phosphodiesterase 4D): biochemical pActivity 5.06
- PHKA2 (phosphorylase kinase regulatory subunit alpha 2): biochemical pActivity 4.5
- PKM (pyruvate kinase M1/2): biochemical pActivity 4.55
- PTGS1 (prostaglandin-endoperoxide synthase 1): biochemical pActivity 6.05
- RORC (RAR related orphan receptor C): biochemical pActivity 5.0
- SLC29A1 (solute carrier family 29 member 1 (Augustine blood group)): biochemical pActivity 5.32
- SLC6A2 (solute carrier family 6 member 2): biochemical pActivity 4.89
- SLC6A4 (solute carrier family 6 member 4): biochemical pActivity 4.64
- TP53 (tumor protein p53): biochemical pActivity 4.6
- TTR (transthyretin): biochemical pActivity 5.27
